Transcription factor: RXRA (retinoid X receptor alpha)
Species: Homo sapiens
Database: ChEA3 tissue library, circulatory
Content: genes co-expressed with the factor in samples of this tissue

Co-expressed genes (300):
PHF2, NFATC1, MVB12B, TLE2, ZNF358, TSHZ1, TNS2, DAB2IP, NOP53, SLC12A9, PACS2, EBF4, TSC2, TRAF7, MKNK2, MLLT6, C1orf226, SEMA6C, CASKIN2, GDPD5, SSBP4, TNFRSF14, HDAC7, DYRK1B, TMEM94,
SIPA1, MAU2, SHC2, DEAF1, ADGRL1, PATZ1, FCGRT, RGL2, EML3, AP2A2, THEM6, CIC, DNAJC4, ZNF512B, STK40, ZNF467, HSF1, AGAP3, SGSM2, BCAM, FRAT1, TAMALIN, KMT2B, BTBD2, MAP3K11,
SLC35E2B, PTOV1, ULK1, CDH24, GATA2, FIGNL2, WDTC1, ZNF496, RAB11FIP3, MTA1, TRAPPC9, ZNF687, TNRC18, ZSWIM8, C1QTNF5, RANBP10, PIK3C2B, CAND2, GRAMD1A, PRKAR1B, EPHB4, RNPEPL1, DGKZ, BAG6, SH2B1,
THRA, CPSF1, PNPLA2, DLL1, CLCN7, CACFD1, FAAP100, PLCG1, NXN, SAP30L, WDR24, REPIN1, LDB1, COL18A1, TLE1, MARCKSL1, ZNF76, BAHCC1, HOXA6, NISCH, FHIP2B, ZNF219, CADM4, RNF44, HLA-E,
MXD4, BRF1, SEMA4C, CERS4, ARAP3, CRAMP1, RGS12, GGA3, AC009336.19, TBC1D9B, ZNF48, SLC45A3, FAM53B, GRK2, CRTC1, MLLT1, FAM171A2, MTSS2, MDFI, ADCY4, SPPL2B, PLTP, EIF3F, SPSB3, TAOK2,
KCTD2, ANO8, FAM43A, VPS51, EHMT2, CNNM3, DNM2, TAF1C, BAHD1, NINL, SLC25A6, MDK, NUMA1, RP11-949J7.8, DCHS1, SLC25A29, HEXD, PRRG2, MAN2C1, FHOD1, GPR162, CABLES1, IL11RA, IP6K1, LRP5,
NYNRIN, NHSL3, EEF2, SF3A2, FAM78A, RPH3AL, PPP1R37, ZNF74, ZMYM3, NPR1, LYL1, MVB12A, ABHD17A, PRRC2B, PGS1, RALGDS, BBC3, USP30, CLDN15, FBRSL1, AC255361.1, ZFTRAF1, SNN, FCSK, OPRL1,
MAML1, MMP15, HOXA11, KAT8, SLC8B1, BCAR1, ZNF524, PLXND1, PIP5K1C, DGCR2, RECQL5, P4HTM, SGSH, VWF, MLXIP, NUDT14, RAPGEF1, WDR6, EPN1, GPR146, NBEAL2, PSKH1, JUP, ZNF865, ZNF282,
PLCD3, B3GALT4, PRR12, TSPAN18, MEGF8, TLE3, PROCR, TBKBP1, GATA3, ZNF276, DELE1, RNF208, VWCE, SOX13, CTDSP1, SLC27A3, ATXN7L3, PNPLA6, MTMR9LP, ZMIZ2, EHMT1, AP5B1, ZNRF1, ATN1, ALDH2,
RPS6KA2, TNFRSF1B, CCDC88C, SELENON, SHROOM2, PLD2, MED16, MAP2K7, ZNF768, MED24, FGFR1, EFCC1, DOCK6, MARK4, RALGAPA2, SLC26A11, WSCD1, INPP5K, KANK3, TSPAN11, SYMPK, SHANK3, FBXL19, MAP3K3, FAM193A,
CLSTN3, TRIM47, NOS3, PCDHGB7, TM7SF2, HAPLN3, NID1, LRCOL1, ZNF142, MINK1, DTX3, DENND4B, INPP5D, TGFB1, HOXA4, MINDY1, ZNF517, SAMD14, PWWP2B, LIMD2, ATG2A, RAI1, TUBGCP6, CACNB3, HOMER3,
TRIM68, PRDM11, INPPL1, ZNF775, PIDD1, ESAM, ARVCF, SOX18, TSPAN9, DGLUCY, ZNF581, TSPYL3, RXRB, TEPSIN, SIRT2, ADD1, MAN2A2, FBXO10, CEP68, LRCH4, RFX1, SMARCC2, EPAS1, TCEA2, ZBED3
